kidney failure
Drosophila melanogaster, Alliance of Genome Resources disease annotations

A kidney disease characterized by the failure of the kidneys to adequately filter waste products from the blood.

Identifier: DOID:1074
Synonyms: kidney failures; kidney insufficiency; renal failure; renal failures; renal insufficiency; renal unsufficiency
Parent terms: is a kidney disease
Child terms with annotated genes: ARC syndrome (2); autosomal dominant tubulointerstitial kidney disease 4 (3); renal coloboma syndrome (1); progressive myoclonus epilepsy 4 (2); X-linked nephrolithiasis type I (1); acute kidney failure (195); uremia (24); chronic kidney disease (204)
Further genes annotated only to more specific terms: 338
Evidence codes: IEA electronic annotation

Associated genes (34):
- Alr (Augmenter of liver regeneration): implicated via orthology, IEA based on GFER (Hsa)
- Balat (Beta-alanine transporter): marker via orthology, IEA based on Slc22a2 (Rno)
- CarT (Carcinine transporter): marker via orthology, IEA based on Slc22a2 (Rno)
- CG10486 (uncharacterized protein): marker via orthology, IEA based on Slc22a2 (Rno)
- CG14856 (uncharacterized protein): marker via orthology, IEA based on Slc22a2 (Rno)
- CG14857 (uncharacterized protein): marker via orthology, IEA based on Slc22a2 (Rno)
- CG17751 (uncharacterized protein): marker via orthology, IEA based on Slc22a2 (Rno)
- CG17752 (uncharacterized protein): marker via orthology, IEA based on Slc22a2 (Rno)
- CG43366 (uncharacterized protein): marker via orthology, IEA based on SERPINF1 (Hsa)
- CG5592 (uncharacterized protein): marker via orthology, IEA based on Slc22a2 (Rno)
- CG6126 (uncharacterized protein): marker via orthology, IEA based on Slc22a2 (Rno)
- CG6231 (uncharacterized protein): marker via orthology, IEA based on Slc22a2 (Rno)
- CG7084 (uncharacterized protein): marker via orthology, IEA based on Slc22a2 (Rno)
- CG7333 (uncharacterized protein): marker via orthology, IEA based on Slc22a2 (Rno)
- CG7342 (uncharacterized protein): marker via orthology, IEA based on Slc22a2 (Rno)
- CG7497 (uncharacterized protein): implicated via orthology, IEA based on Tbxa2r (Rno)
- CG7560 (uncharacterized protein): implicated via orthology, IEA based on MTHFR (Hsa)
- CG9701 (uncharacterized protein): implicated via orthology, IEA based on Kl (Rno)
- Dop1R1 (Dopamine 1-like receptor 1): implicated via orthology, IEA based on DRD1 (Hsa)
- Ercc1 (Ercc1): implicated via orthology, IEA based on ERCC1 (Hsa)
- hbs (hibris): marker via orthology, IEA based on Nphs1 (Rno)
- Nep4 (Neprilysin 4): marker via orthology, IEA based on Phex (Rno)
- Orct (Organic cation transporter): marker via orthology, IEA based on Slc22a2 (Rno)
- Orct2 (Organic cation transporter 2): marker via orthology, IEA based on Slc22a2 (Rno)
- Parp1 (Poly-(ADP-ribose) polymerase 1): marker via orthology, IEA based on Parp1 (Rno)
- Rh50 (Rh50): marker via orthology, IEA based on Rhcg (Rno)
- sima (similar): marker via orthology, IEA based on Hif1a (Rno)
- sns (sticks and stones): marker via orthology, IEA based on Nphs1 (Rno)
- Spn85F (Serpin 85F): marker via orthology, IEA based on SERPINF1 (Hsa)
- srl (spargel): implicated via orthology, IEA based on Ppargc1a (Rno)
- Tehao (tehao): marker via orthology, IEA based on Tlr2 (Rno), Tlr4 (Rno)
- Tl (Toll): marker via orthology, IEA based on Tlr2 (Rno), Tlr4 (Rno)
- Toll-9 (Toll-9): marker via orthology, IEA based on Tlr2 (Rno)
- Tollo (tollo): marker via orthology, IEA based on Tlr4 (Rno)
